Organism: Mus musculus
Source: Alliance of Genome Resources disease annotations
Evidence codes: IEA electronic annotation

Associated genes (7):
- Vegfa (vascular endothelial growth factor A): marker via orthology, IEA based on Vegfa (Rno)
- Cftr (CF transmembrane conductance regulator): implicated via orthology, IEA based on Cftr (Rno)
- Tfrc (transferrin receptor): marker via orthology, IEA based on Tfrc (Rno)
- Aco1 (aconitase 1): implicated via orthology, IEA based on Aco1 (Rno)
- Il27 (interleukin 27): marker via orthology, IEA based on IL27 (Hsa)
- Slc11a2 (solute carrier family 11 (proton-coupled divalent metal ion transporters), member 2): marker via orthology, IEA based on Slc11a2 (Rno)
- Stat3 (signal transducer and activator of transcription 3): implicated via orthology, IEA based on Stat3 (Rno)

Disease: duodenal ulcer
A PEPTIC ULCER located in the DUODENUM.
Identifier: DOID:1724
Synonyms: Curling's ulcer; Curling's ulcers; Curling ulcer; duodenal ulcers; stress ulcer
Parent terms: is a peptic ulcer disease
